# Tissue resident memory T(TRM) cell, Blood

Organism: Homo sapiens
Source: CellMarker 2.0
Tissue: Blood
Condition: normal

Marker genes (11):
- AHR (aryl hydrocarbon receptor): experiment (PMID 33208504)
- CCR5 (C-C motif chemokine receptor 5): experiment (PMID 31312028)
- CCR8 (C-C motif chemokine receptor 8): experiment (PMID 33208504)
- CD101 (CD101 molecule): experiment (PMID 31312028)
- CD44 (CD44 molecule (IN blood group)): experiment (PMID 33208504)
- CD69 (CD69 molecule): experiment (PMID 31312028); review (PMID 31278120)
- CXCR6 (C-X-C motif chemokine receptor 6): experiment (PMID 33208504)
- ITGA1 (integrin subunit alpha 1): reported as CD49a; experiment (PMID 31312028)
- ITGAE (integrin subunit alpha E): reported as CD103; experiment (PMID 31312028); review (PMID 31278120)
- PDCD1 (programmed cell death 1): reported as PD-1; experiment (PMID 31312028)
- PPRG: experiment (PMID 33208504)

Papers: Human CD4 + CD103 + cutaneous resident memory T cells are found in the circulation of healthy individuals. Science immunology 2019 (PMID 31278120) | A pro-inflammatory CD8+ T-cell subset patrols the cervicovaginal tract. Mucosal immunology 2019 (PMID 31312028) | Long-term skin-resident memory T cells proliferate in situ and are involved in human graft-versus-host disease. Science translational medicine 2020 (PMID 33208504)
